Organism: Homo sapiens
Source: DISEASES (Jensen lab), knowledge channel; confidence from 1 to 5

Genes annotated directly (1):
- SF3B4 (splicing factor 3b subunit 4): confidence 5, MedlinePlus

Term: Nager acrofacial dysostosis
An acrofacial dysostosis characterized by underdeveloped cheek bones, very small lower jaw, cleft palate, defects in the middle ear, absent eyelashes, and a notch in the lower eyelids called a coloboma, in children.
Identifier: DOID:5768
Synonyms: acrofacial dysostosis 1, Nager type; Acrofacial Dysostosis, Nager Type; AFD; AFD1; AFD, Nager type; Mandibulofacial dysostosis, Treacher Collins type, with limb anomalies
Parent terms: is a acrofacial dysostosis; is a Mandibulofacial Dysostosis
